Organism: Homo sapiens
Source: Probes & Drugs

Targets (45):
- OPRM1 (opioid receptor mu 1): biochemical pActivity 4.64
- HRH1 (histamine receptor H1): antagonist; biochemical pActivity 8.9; cellular pActivity 8.92; drug target
- HTR2A (5-hydroxytryptamine receptor 2A): biochemical pActivity 6.64; cellular pActivity 5.34
- GABRA1 (gamma-aminobutyric acid type A receptor subunit alpha1): cellular pActivity 4.72
- PLA2G1B (phospholipase A2 group IB): inhibitor
- ADRA1B (adrenoceptor alpha 1B): biochemical pActivity 7.3; cellular pActivity 7.3
- CYP2D6 (cytochrome P450 family 2 subfamily D member 6 (gene/pseudogene)): biochemical pActivity 6.0
- ADRA1A (adrenoceptor alpha 1A): biochemical pActivity 7.3; cellular pActivity 6.63
- ADRA2B (adrenoceptor alpha 2B): biochemical pActivity 6.03
- SLC6A2 (solute carrier family 6 member 2): biochemical pActivity 5.33
- LTC4S (leukotriene C4 synthase): inhibitor
- HTR1D (5-hydroxytryptamine receptor 1D): biochemical pActivity 6.05
- CYP3A4 (cytochrome P450 family 3 subfamily A member 4): biochemical pActivity 5.1
- CHRM1 (cholinergic receptor muscarinic 1): biochemical pActivity 5.11; cellular pActivity 5.2
- S: biochemical pActivity 6.59
- GABRB2 (gamma-aminobutyric acid type A receptor subunit beta2): cellular pActivity 4.72
- ADRA1D (adrenoceptor alpha 1D): biochemical pActivity 6.48
- LMNA (lamin A/C): biochemical pActivity 9.0
- DRD2 (dopamine receptor D2): biochemical pActivity 5.93
- CACNA1C (calcium voltage-gated channel subunit alpha1 C): biochemical pActivity 5.1; cellular pActivity 4.7
- ADRB1 (adrenoceptor beta 1): biochemical pActivity 4.75
- ABCB1 (ATP binding cassette subfamily B member 1): cellular pActivity 4.66
- SLC6A4 (solute carrier family 6 member 4): biochemical pActivity 5.46
- ADRA2C (adrenoceptor alpha 2C): biochemical pActivity 5.62
- GHSR (growth hormone secretagogue receptor): biochemical pActivity 4.85
- DRD3 (dopamine receptor D3): biochemical pActivity 5.7
- HTR6 (5-hydroxytryptamine receptor 6): biochemical pActivity 5.68
- HRH2 (histamine receptor H2): inhibitor
- HRH3 (histamine receptor H3): biochemical pActivity 4.8; cellular pActivity 6.82
- HTR3A (5-hydroxytryptamine receptor 3A): biochemical pActivity 5.62
- DRD1 (dopamine receptor D1): biochemical pActivity 6.24
- TMEM97 (transmembrane protein 97): biochemical pActivity 7.5
- CHRM2 (cholinergic receptor muscarinic 2): cellular pActivity 5.0
- GABRA2 (gamma-aminobutyric acid type A receptor subunit alpha2): cellular pActivity 4.72
- HTR1B (5-hydroxytryptamine receptor 1B): biochemical pActivity 5.37
- HTR2C (5-hydroxytryptamine receptor 2C): cellular pActivity 6.3
- HTR7 (5-hydroxytryptamine receptor 7): biochemical pActivity 6.41
- ADRA2A (adrenoceptor alpha 2A): biochemical pActivity 5.84; cellular pActivity 6.07
- SIGMAR1 (sigma receptor chaperone 1): biochemical pActivity 6.82
- HTR1E (5-hydroxytryptamine receptor 1E): biochemical pActivity 5.27
- HTR2B (5-hydroxytryptamine receptor 2B): cellular pActivity 6.48
- KCNH2 (potassium voltage-gated channel subfamily H member 2): biochemical pActivity 7.0; cellular pActivity 7.0
- SLC6A3 (solute carrier family 6 member 3): biochemical pActivity 5.14
- GABRG2 (gamma-aminobutyric acid type A receptor subunit gamma2): cellular pActivity 4.72
- CHRNA4 (cholinergic receptor nicotinic alpha 4 subunit): biochemical pActivity 4.77

Compound: AZELASTINE
